N-desethyl-N-methyl Vardenafil
Homo sapiens, Probes & Drugs

Targets (5):
- PDE1A (phosphodiesterase 1A): biochemical pActivity 6.52
- PDE1C (phosphodiesterase 1C): biochemical pActivity 6.52
- PDE5A (phosphodiesterase 5A): biochemical pActivity 8.96; cellular pActivity 8.0
- PDE1B (phosphodiesterase 1B): biochemical pActivity 6.52
- PDE4B (phosphodiesterase 4B): cellular pActivity 5.42
